Organism: Homo sapiens
Source: Enrichr library COVID-19 Related Gene Sets 2021
Set type: gene sets from coronavirus studies: infection signatures, host interactors and screen hits
Resource: https://maayanlab.cloud/covid19/

Genes (464):
A2M, ABCD1, ADAR, AEBP1, AGT, AIM2, ALPK2, AOX1, APOBEC3D, APOBEC3F, APOBEC3G, APOL1, APOL2, APOL3, APOL6, AQP3, ASCL1, ATF3, ATP10A, AXL, AZI2, B2M, B3GNT7, BATF2, BCL10,
BCL2L14, BCL3, BHLHE40, BIRC3, BST2, BTN3A1, BTN3A2, BTN3A3, C1R, C1RL, C1S, C2, C2CD4A, C2CD4B, C3, CACNG8, CARD11, CARD16, CASP1, CASP10, CASP4, CASP7, CASP8, CCL2, CCL20,
CCL3, CCL4, CCL5, CCL7, CD274, CD40, CD44, CD47, CD68, CDC25C, CDCA5, CDH3, CDK18, CEACAM1, CEACAM7, CFB, CFH, CFI, CFLAR, CFTR, CHI3L1, CHMP5, CHRNA1, CHRNA3, CIMAP1B,
CISH, CKM, CLEC7A, CLMN, CMPK2, CNP, CP, CREM, CSF1, CSRNP1, CXCL1, CXCL10, CXCL11, CXCL2, CXCL3, CXCL5, CXCL6, CXCL9, CXCR4, CYP2J2, CYTH1, DAPK2, DAPP1, DDX60, DDX60L,
DHX58, DLL1, DMBT1, DNAJA1, DNAJC12, DNPEP, DRAM1, DTL, DTX3L, DUOX2, DUSP5, EBF4, ECE1, EDN1, EGR1, EHD4, EIF2AK2, ELF3, EPGN, EPSTI1, ERAP2, ETS2, ETV6, ETV7, EVA1A,
EXOC3L4, FAP, FBXO6, FCGR2A, FGA, FGB, FGF1, FGG, FGL1, FLT3LG, FOS, FOSL1, GADD45G, GBP1, GBP2, GBP3, GBP4, GBP5, GCNT3, GGACT, GLIPR1, GLYATL1, GLYATL2, GMPPB, GMPR,
GNA15, GRAP2, GRM4, GSDMB, GTPBP1, GTPBP2, HABP2, HAND1, HELZ2, HERC5, HERC6, HES4, HLA-B, HLA-E, HLA-F, HMSD, HPX, HSD3B7, HSH2D, ICAM1, IER3, IER5, IFI16, IFI27, IFI30,
IFI35, IFI44, IFI44L, IFI6, IFIH1, IFIT1, IFIT2, IFIT3, IFIT5, IFITM1, IFITM2, IFITM3, IFNB1, IFNGR1, IFNL1, IFNL2, IFNL3, IKBKE, IL12A, IL15, IL15RA, IL16, IL18BP, IL18R1, IL1B,
IL22RA1, IL4R, IL6, IL7, IRAK2, IRF1, IRF2, IRF7, IRF8, IRF9, ISG15, ISG20, ITGA3, ITGA5, ITPRIP, JAK3, JUN, JUNB, KCNC2, KCNJ15, KCNJ5, KCNK1, KIAA0040, KIFC3, KLF4,
KLK6, KRT14, KRT15, KRT23, KRT34, KRT6A, KRTAP2-3, KYNU, LAMP3, LAMP5, LAP3, LAPTM4B, LDHA, LGALS3BP, LGALS9, LIF, LMO2, LRRC32, LRSAM1, LYPD5, LYZ, MAB21L2, MAFF, MAP3K6, MAP3K8,
MASTL, MDGA1, MGAM, MLKL, MMP1, MMP9, MOB3C, MOV10, MT2A, MTFR2, MTHFD1L, MUC1, MUC13, MVP, MX1, MX2, MYD88, N4BP1, NAMPT, NCOA7, NEURL3, NFAM1, NFKB2, NFKBIA, NFKBIZ,
NIPAL4, NKX3-1, NLGN2, NLRC5, NME8, NMI, NNMT, NPAS2, NPHS1, NRG3, NT5E, NUAK2, NUB1, NUDCD1, OAS1, OAS2, OAS3, OASL, OGFR, OLR1, OPTN, ORC1, OVOL1, P2RY6, PAPSS2,
PARP10, PARP12, PARP14, PARP8, PARP9, PDCD1LG2, PHF11, PIK3AP1, PIK3CD, PLA2G4C, PLAU, PLAUR, PLEKHA4, PLEKHG7, PLSCR1, PMAIP1, PML, PNPT1, PODN, PPA1, PPM1K, PPP1R15A, PRKD2, PROS1, PSMB10,
PSMB8, PSMB9, PSME2, PTAFR, PTGIR, PTP4A3, PTX3, RAB19, RAB3C, RABGAP1L, RAC2, RASGRP3, RBCK1, RBM11, RBM43, RCAN1, REG3A, RELB, RELL1, RGS16, RGS20, RHBDF2, RIGI, RND1, RND3,
RNF114, RNF19B, RNF213, RNF31, RSAD2, RTP4, S100A7, S100A7A, S100A9, S1PR2, SAA1, SAA2, SAMD11, SAMD9, SAMD9L, SAMHD1, SAMSN1, SBNO2, SDC4, SECTM1, SEMA4B, SERPINA11, SERPINB1, SERPINB2, SERPINE1,
SERPING1, SH3RF3, SHISA5, SLC15A3, SLC16A6, SLC18B1, SLC25A28, SLCO2A1, SMTNL1, SOCS1, SOCS3, SOD2, SOX9, SP100, SP110, SP140L, SPINK1, SPRED3, SPRR2A, SPTBN5, STARD5, STAT1, STAT2, STAT5A, STOM,
STYK1, TACR1, TAP1, TAP2, TAPBP, TAPBPL, TDO2, TDRD7, TEAD4, TGIF2, TGM2, THEMIS2, THSD1, THY1, TICAM1, TLR3, TMC5, TMEM140, TMEM163, TMEM62, TNF, TNFAIP2, TNFAIP3, TNFRSF1A, TNFSF10,
TNFSF13B, TNFSF14, TNIP1, TNS4, TOR1B, TRAF1, TRANK1, TRIM14, TRIM21, TRIM22, TRIM25, TRIM26, TRIM38, TRIM5, TRIM6, TRIM69, TRIP13, TROAP, TXNIP, TYMP, UBA7, UBD, UBE2L6, UNC93B1, USP18,
VCAM1, VNN1, VNN2, VNN3P, VWA5A, WHAMM, WNT4, XAF1, XBP1, ZC3H12A, ZC3HAV1, ZFP36, ZNF101, ZNFX1

Gene list: 500 genes up-regulated by SARS-CoV-2 in human Organoids cells from GSE154613
Study: GSE154613
